Relations of Homo sapiens MAD2L1BP in MSigDB transcription factor motif sets, through Pathway Commons

MAD2L1BP has its expression controlled by ELK1; GABPA; GABPB2.